Organism: Homo sapiens
Source: Enrichr library Rummagene signatures
Set type: gene sets mined from supplementary tables of open-access papers
Resource: https://rummagene.com/

Labelled up (22):
- TACC2 (transforming acidic coiled-coil containing protein 2)
- CCDC91 (coiled-coil domain containing 91)
- PHLDB2 (pleckstrin homology like domain family B member 2)
- CERS3 (ceramide synthase 3)
- APPL1 (adaptor protein, phosphotyrosine interacting with PH domain and leucine zipper 1)
- LRRN2 (leucine rich repeat neuronal 2)
- PLEKHM3 (pleckstrin homology domain containing M3)
- CECR2 (CECR2 histone acetyl-lysine reader)
- ELF1 (E74 like ETS transcription factor 1)
- PRKG1 (protein kinase cGMP-dependent 1)
- ZFYVE26 (zinc finger FYVE-type containing 26)
- PAX7 (paired box 7)
- NPAS3 (neuronal PAS domain protein 3)
- ALMS1 (ALMS1 centrosome and basal body associated protein)
- SIPA1L3 (signal induced proliferation associated 1 like 3)
- DIAPH2 (diaphanous related formin 2)
- STMN2 (stathmin 2)
- ARHGAP10 (Rho GTPase activating protein 10)
- ELOA (elongin A)
- OSBPL3 (oxysterol binding protein like 3)
- PRKN (parkin RBR E3 ubiquitin protein ligase)
- EFHC2 (EF-hand domain containing 2)

Gene list: PMC3727977-1471-2164-14-505-S9.xlsx-Sheet1-Additional File 9 No Of Oligodendrogioma Samples In REMBRANDT Database Where A Given Candidate Gene Is Up Down Regulated By At Least 2 Fold
Study: PMC3727977
